Organism: Homo sapiens
Source: Gene Ontology annotations
Aspect: molecular function
Evidence codes: IBA biological aspect of ancestor; IC inferred by curator; IEA electronic annotation; IMP mutant phenotype

Genes annotated directly (12):
- KCNH2 (potassium voltage-gated channel subfamily H member 2): enables, IMP PMID:21536673
- KCNE4 (potassium voltage-gated channel subfamily E regulatory subunit 4): contributes to, IBA
- KCNJ5 (potassium inwardly rectifying channel subfamily J member 5): enables, IC PMID:20560207
- KCNQ1 (potassium voltage-gated channel subfamily Q member 1): enables, IMP PMID:8528244; IBA
- KCNE3 (potassium voltage-gated channel subfamily E regulatory subunit 3): contributes to, IBA
- KCNE2 (potassium voltage-gated channel subfamily E regulatory subunit 2): enables, IMP PMID:10219239
- SCN2B (sodium voltage-gated channel beta subunit 2): enables, IEA
- KCNJ8 (potassium inwardly rectifying channel subfamily J member 8): enables, IMP PMID:20558321
- KCNE1 (potassium voltage-gated channel subfamily E regulatory subunit 1): contributes to, IMP PMID:9354802; IBA
- KCNE5 (potassium voltage-gated channel subfamily E regulatory subunit 5): contributes to, IBA
- KCNJ3 (potassium inwardly rectifying channel subfamily J member 3): enables, IC PMID:20560207
- KCND3 (potassium voltage-gated channel subfamily D member 3): contributes to, IMP PMID:21349352

GO term: voltage-gated potassium channel activity involved in ventricular cardiac muscle cell action potential repolarization
Enables the transmembrane transfer of a potassium ion by a voltage-gated channel through the plasma membrane of a ventricular cardiomyocyte contributing to the repolarization phase of an action potential. A voltage-gated channel is a channel whose open state is dependent on the voltage across the membrane in which it is embedded.
Identifier: GO:1902282
Synonyms: voltage-dependent potassium channel activity involved in ventricular cardiac muscle cell action potential; voltage-gated potassium ion channel activity involved in ventricular cardiac muscle cell action potential; voltage-sensitive potassium channel involved in ventricular cardiac muscle cell action potential
Parent terms: is a voltage-gated potassium channel activity involved in cardiac muscle cell action potential repolarization
